Organism: Homo sapiens
Source: Enrichr library HuBMAP ASCTplusB augmented 2022
Set type: marker genes of a cell type
Resource: https://hubmapconsortium.github.io/ccf-asct-reporter/

Genes (104):
ACMSD, ACSM2A, ACSM2B, ACY3, ADH1B, ADH1C, ADH6, AFM, AGXT2, ALB, ALDH8A1, ANGPTL3, AP000322.53, AQP2, AQP6, ATP6V0D2, ATP6V1G3, AZGP1, BBOX1, BHMT, BKGD, BSND, C16orf89, C7, CALCA,
CH507-396I9.3, CKMT2, CLCNKA, CLCNKB, CLDN8, CLNK, CUBN, DDC, DEFB1, DIO1, ELF5, ENPP6, EPCIP, ERICH4, F11, FAM151A, FAM3B, FCAMR, FOXI1, FXYD4, GBA3, GGT6, GLYAT, GLYATL1, HEPACAM2,
HMGCS2, HRG, IYD, KCNJ1, KCNJ10, KIT, KLKB1, KNG1, LRRC19, MCCD1, MTTP, NAT8, NPR3, NPY6RP, NR0B2, PBLD, PIK3C2G, PLG, PLPPR1, PRLR, PTGER3, RALYL, RANBP3L, RBP5, RERGL,
RHBG, RNF152, RP11-690G19.4, SCNN1G, SERPINA4, SERPINA5, SLC13A1, SLC13A2, SLC16A12, SLC22A11, SLC22A12, SLC26A7, SLC28A1, SLC36A2, SLC47A2, SLC4A1, SLC6A12, SLC6A13, SMIM24, TMEM174, TMEM207, TMEM213, TMEM52B, TMEM72, TREH,
TRPM3, TSPAN8, UGT3A1, WDR72

Gene set: Kidney Outer Medulla Collecting Duct Intercalated cell - Kidney
